microRNA set: establishment of blood-nerve barrier (GO:0008065)
Species: Homo sapiens
Database: miEAA, GO Annotations indirect mature

microRNAs (19):
- hsa-miR-143-5p
- hsa-miR-4284
- hsa-miR-4638-5p
- hsa-miR-92b-3p
- hsa-miR-5698
- hsa-miR-4772-3p
- hsa-miR-6778-3p
- hsa-miR-6829-3p
- hsa-miR-4695-3p
- hsa-miR-6741-3p
- hsa-miR-5693
- hsa-miR-5001-3p
- hsa-miR-6836-3p
- hsa-miR-1307-3p
- hsa-miR-1304-3p
- hsa-miR-6791-3p
- hsa-miR-6499-3p
- hsa-miR-122-5p
- hsa-miR-6890-3p
